detoxification
Macaca mulatta, Gene Ontology annotations

Any process that reduces or removes the toxicity of a toxic substance. These may include transport of the toxic substance away from sensitive areas and to compartments or complexes whose purpose is sequestration of the toxic substance.

Identifier: GO:0098754
Parent terms: is a biological_process; part of response to toxic substance
Child terms with annotated genes: toxin catabolic process (2); detoxification of nitrogen compound (4); detoxification of inorganic compound (21); detoxification of arsenic-containing substance (1); cellular detoxification (92); xenobiotic detoxification by transmembrane export across the plasma membrane (6)
Aspect: biological process
Evidence codes: IEA electronic annotation

Genes annotated directly: involved in, IEA (4):
ABCG2, AADAC, PCSK1N, CES2

Further genes annotated to more specific terms (115):
- A0A5F8A118
- A0A5F8A269
- A0A5F8AKU6
- ADH4 (alcohol dehydrogenase 4 (class II), pi polypeptide)
- ADH5 (alcohol dehydrogenase 5 (class III), chi polypeptide)
- ADK (adenosine kinase)
- AIFM2 (AIF family member 2)
- AKR1A1 (aldo-keto reductase family 1 member A1)
- AKR7A2 (aldo-keto reductase family 7 member A2)
- ALDH1A1 (aldehyde dehydrogenase 1 family member A1)
- ALDH3A1 (aldehyde dehydrogenase 3 family member A1)
- ALOX5AP (arachidonate 5-lipoxygenase activating protein)
- APOA4 (apolipoprotein A4)
- AQP8 (aquaporin 8)
- AQP9 (aquaporin 9)
- ATP7B (ATPase copper transporting beta)
- CAT (catalase)
- CCS (copper chaperone for superoxide dismutase)
- CLIC1 (chloride intracellular channel 1)
- CLYBL (citramalyl-CoA lyase)
- CP (ceruloplasmin)
- CYGB (cytoglobin)
- DUOX1 (dual oxidase 1)
- DUOX2 (dual oxidase 2)
- EPX (eosinophil peroxidase)
- ESD (esterase D)
- F6UJ19
- FABP1 (fatty acid binding protein 1)
- GATD1 (glutamine amidotransferase class 1 domain containing 1)
- GPX1 (glutathione peroxidase 1)
- GPX2 (glutathione peroxidase 2)
- GPX3 (glutathione peroxidase 3)
- GPX4 (glutathione peroxidase 4)
- GPX5 (glutathione peroxidase 5)
- GPX6 (glutathione peroxidase 6)
- GPX7 (glutathione peroxidase 7)
- GPX8 (glutathione peroxidase 8 (putative))
- GSR (glutathione-disulfide reductase)
- GSTK1 (glutathione S-transferase kappa 1)
- GSTM2 (glutathione S-transferase mu 2)
- GSTM4 (glutathione S-transferase mu 4)
- GSTO1 (glutathione S-transferase omega 1)
- GSTO2 (glutathione S-transferase omega 2)
- HAGH (hydroxyacylglutathione hydrolase)
- HAGHL (hydroxyacylglutathione hydrolase like)
- LANCL1 (LanC like glutathione S-transferase 1)
- LOC106996453 (aldo-keto reductase family 1 member B10)
- LOC708874 (metallothionein 1 -like)
- LOC709273 (metallothionein 1A-like)
- LOC709451 (metallothionein 1-like)
- LOC709619 (metallothionein 1-like)
- LOC709712 (metallothionein 1H-like)
- LOC715623 (aldo-keto reductase family 7 member A3)
- LPO (lactoperoxidase)
- LTC4S (leukotriene C4 synthase)
- MAPDA (N6-Methyl-AMP deaminase)
- MB (myoglobin)
- MGST1 (microsomal glutathione S-transferase 1)
- MGST2 (microsomal glutathione S-transferase 2)
- MGST3 (microsomal glutathione S-transferase 3)
- MPO (myeloperoxidase)
- MT1E (metallothionein 1E)
- MT1F
- MT1X (metallothionein 1X)
- MT2A (metallothionein 2A)
- MT3 (metallothionein 3)
- MT4 (metallothionein 4)
- MTARC1 (mitochondrial amidoxime reducing component 1)
- NOS3 (nitric oxide synthase 3)
- NQO1 (NAD(P)H quinone dehydrogenase 1)
- NXN (nucleoredoxin)
- OSCP1 (organic solute carrier partner 1)
- PARK7 (Parkinsonism associated deglycase)
- PGP (phosphoglycolate phosphatase)
- PNKD (PNKD metallo-beta-lactamase domain containing)
- PRDX1 (peroxiredoxin 1)
- PRDX2 (peroxiredoxin 2)
- PRDX3 (peroxiredoxin 3)
- PRDX4 (peroxiredoxin 4)
- PRDX5 (peroxiredoxin 5)
- PRDX6 (peroxiredoxin 6)
- PRXL2A (peroxiredoxin like 2A)
- PTGES (prostaglandin E synthase)
- PTGS1 (prostaglandin-endoperoxide synthase 1)
- PTGS2 (prostaglandin-endoperoxide synthase 2)
- PXDN (peroxidasin)
- PXDNL (peroxidasin like)
- RAB40B (RAB40B, member RAS oncogene family)
- RALBP1 (ralA binding protein 1)
- RDH11 (retinol dehydrogenase 11)
- RDH12 (retinol dehydrogenase 12)
- SELENOT (selenoprotein T)
- SESN1 (sestrin 1)
- SESN2 (sestrin 2)
- SLC11A1 (solute carrier family 11 member 1)
- SLC17A3 (solute carrier family 17 member 3)
- SLC22A2 (solute carrier family 22 member 2)
- SLC29A4 (solute carrier family 29 member 4)
- SLC30A1 (solute carrier family 30 member 1)
- SLC30A10 (solute carrier family 30 member 10)
- SLC39A8 (solute carrier family 39 member 8)
- SLC47A1 (solute carrier family 47 member 1)
- SLC47A2 (solute carrier family 47 member 2)
- SLC67A1 (solute carrier family 67 member 1)
- SOD1 (superoxide dismutase 1)
- SOD2 (superoxide dismutase 2)
- SOD3 (superoxide dismutase 3)
- SRXN1 (sulfiredoxin 1)
- SUCLA2 (succinate-CoA ligase ADP-forming subunit beta)
- SUCLG1 (succinate-CoA ligase GDP/ADP-forming subunit alpha)
- TPO (thyroid peroxidase)
- TST (thiosulfate sulfurtransferase)
- TXNRD1 (thioredoxin reductase 1)
- TXNRD2 (thioredoxin reductase 2)
- TXNRD3 (thioredoxin reductase 3)
